# cellular response to epinephrine stimulus

Organism: Rattus norvegicus
Source: Gene Ontology annotations
Aspect: biological process
Evidence codes: IDA direct assay; IEA electronic annotation; IEP expression pattern; IMP mutant phenotype; ISO sequence orthology; ISS sequence or structural similarity

Any process that results in a change in state or activity of a cell (in terms of movement, secretion, enzyme production, gene expression, etc.) as a result of an epinephrine stimulus. Epinephrine is a catecholamine that has the formula C9H13NO3; it is secreted by the adrenal medulla to act as a hormone, and released by certain neurons to act as a neurotransmitter active in the central nervous system.

Genes annotated directly (14):
- Slc9a1 (solute carrier family 9 member A1): involved in, IEA; ISO
- Kcnq1 (potassium voltage-gated channel subfamily Q member 1): involved in, ISO
- Ryr2 (ryanodine receptor 2): involved in, IEA; ISO
- Fdx1 (ferredoxin 1): involved in, IEP PMID:11064152
- Pde4d (phosphodiesterase 4D): involved in, ISO
- Atp2b4 (ATPase plasma membrane Ca2+ transporting 4): involved in, IEA; ISO
- Adipoq (adiponectin, C1Q and collagen domain containing): involved in, IDA PMID:21401303
- Star (steroidogenic acute regulatory protein): involved in, IEP PMID:11064152
- Sirt2 (sirtuin 2): involved in, ISS; ISO
- Akap6 (A-kinase anchoring protein 6): involved in, IMP (occurs in regular ventricular cardiac myocyte) PMID:11179196
- Pklr (pyruvate kinase L/R): involved in, IEP PMID:10620345
- Nos1 (nitric oxide synthase 1): involved in, IMP (occurs in fetal cardiomyocyte) PMID:19278978
- Pde4b (phosphodiesterase 4B): involved in, ISO
- Srd5a1 (steroid 5 alpha-reductase 1): involved in, IEP PMID:14997014

Identifier: GO:0071872
Synonyms: cellular response to adrenaline stimulus
Parent terms: is a cellular response to chemical stimulus; is a response to epinephrine
